Gene list: IGROV-1 cell
Species: Homo sapiens
Database: Enrichr library Tissue Protein Expression from ProteomicsDB
Set type: proteins with high abundance in a cell line or tissue by mass spectrometry
Resource: https://www.proteomicsdb.org/

Genes (301):
ANKRD50, DHRS2, LRRC45, PYROXD2, ZNRF2, GPATCH8, CBY2, GRIP1, PEX10, NXF2, PDSS1, CLEC7A, LOXL2, SCYL3, NAPSA, TEFM, TLK2, ASB6, ATP5F1EP2, FAM182A, TMBIM1, ATP7A, ANKRD45, DNAJC16, LMTK2,
AFAP1L2, ANKS1A, FCHSD1, STAP2, ACTR5, ZNF436, UBASH3B, ZNHIT3, DOCK8, MTSS1, CCR5, HBP1, TTF2, PRODH, NKD1, ST3GAL4, BMPR1A, FAT3, C1QTNF12, OR2B2, SP140L, GSDMA, RBP3, PMM1, ZCRB1,
ARIH2, MTMR14, NFX1, KNL1, DNAH2, METTL14, BMP3, WDR83OS, CSF2RA, ASB9, RASGRF1, NLRP2, MICALL2, PNPLA1, PLP1, VRTN, KCNN3, CCP110, PPTC7, EP300, MED14, NEURL3, PMEL, MAST4, PABPC4L,
FANCM, ARHGAP12, GLCE, PCNX3, RLBP1, FSAF1, SLC17A8, LMTK1, IMP3, ABCA15P, AGBL4, OR5H2, COL5A3, TMEM140, PAMR1, JMJD1C, CRACD, C10orf90, GFOD1, DDC, TSEN2, MAGEC2, ZNF800, ABCG5, MARCHF7,
SNAI3, SLC28A3, IL31RA, MAGEA10, SAMD4A, HIPK3, TCF20, SPEG, BTG2, SYT14, SPRY1, SIGLEC8, MLANA, ARMC2, FOXC1, BCORL1, NKRF, STX17, CCND1, KANK1, METTL15, AKT3, PRDM1, RYR1, PCBP4,
PSPHP1, HDC, WFDC3, FMN1, RBM6, FAM107A, MED12, ARHGEF4, EPG5, MAT1A, BAZ2A, ARHGEF11, RGL2, SOX10, OSR2, LIN7B, GIMAP8, MAP3K9, GK2, FIRRM, WDR47, PRKAA2, HNF1B, KIAA1549, ZFYVE1,
CCDC87, ELOVL7, TUBA4B, ATP6V0A2, TDRD5, POU2F3, KLHL25, ZNF562, RNF17, PCLO, MOSPD1, PCDHGB5, LRRC46, TMEM131, TIGD2, RNF216, ENPP6, TONSL, ERBB3, ZNF85, ST3GAL6, UPRT, DCT, GNB1L, C5orf52,
FKRP, IVNS1ABP, NOA1, FEM1B, CNOT6, ASB15, PTBP2, PI4K2B, KRT23, CNTN6, MID1, PAGE5, ITGAE, OTUD7B, OR5G3, PPP1R27, POLR3D, RNF111, ALG10, IQUB, THAP12, FAM117B, CHPF, IRAK2, ADAM19,
GLUD2, ANKRD27, USP22, TLCD4, XYLT2, ERFE, GOLGA6L6, MAGEC1, KIF2B, SREK1IP1, FGFR1, DUOX1, LINC00479, MMD, ABCA4, MFSD1, SLC23A2, DDHD1, EVC, MYO19, ZNFX1, DNAH6, MYEF2, UIMC1, ZNF217,
MERTK, GPR143, EPHA5, CRTC2, RTKN2, MPDZ, ABCC11, ACAP3, ESS2, TRAPPC14, RPS19BP1, AKAP10, CHPF2, TSC1, STAU2, TTLL11, CHRM5, TNIP2, HOOK1, FBXO30, TYR, RCL1, GDAP2, MMP21, RBSN,
DSN1, GUCY1A1, UBP1, LIME1, ABHD6, RAD18, ALDH8A1, RASAL2, RAPGEFL1, BCAN, DCAF5, OR4K13, NDEL1, MAP3K6, ATAD5, RNF103, ERICH1, GABRG3, ENTPD4, TUSC3, DNAJC30, PLXND1, NGFR, TNFRSF11A, CCDC141,
NOTCH2, BOD1, RBCK1, EXT1, DOCK4, SMUG1, REV3L, ERG, CDC45, ENPP4, WNT9A, NR3C1, DCAF12L1, HAS3, FRMPD1, SNX31, RAPH1, GTSF1, TPTE, SLC71A2, SGCG, PPP1R26, ACTL8, KAZN, GYPA,
BOLL
